tick
Homo sapiens, Harmonizome dataset GeneRIF Biological Term Annotations

Set type: biological term
Association: gene-biological term associations from literature-supported statements describing functions of genes
Measurement: association by literature curation

Genes (8):
CD4, CD40LG, CPB1, CXCL10, CXCL11, CXCL12, CXCL13, RPSA
